Organism: Mus musculus
Source: RegNetwork

Targets (10):
Cdc45, Cdc7, Dbf4, Orc1, Orc2, Orc3, Orc4, Orc5, Orc6, Pou5f1

Regulator: Mcm5 (minichromosome maintenance complex component 5)
